# retinol metabolic process

Organism: Canis lupus familiaris
Source: Gene Ontology annotations
Aspect: biological process
Evidence codes: IBA biological aspect of ancestor; IEA electronic annotation; ISS sequence or structural similarity

The chemical reactions and pathways involving retinol, one of the three compounds that makes up vitamin A.

Genes annotated directly (4):
- SDR9C7 (short chain dehydrogenase/reductase family 9C member 7): involved in, IBA
- CYP1A2 (cytochrome P450 family 1 subfamily A member 2): involved in, IEA; ISS
- CYP1A1 (cytochrome P450 family 1 subfamily A member 1): involved in, IEA; ISS
- HSD17B6 (hydroxysteroid 17-beta dehydrogenase 6): involved in, IBA

Genes annotated directly: involved in, IEA (18):
- ADH4 (alcohol dehydrogenase 4 (class II), pi polypeptide)
- AKR1B1 (aldo-keto reductase family 1 member B)
- AWAT2 (acyl-CoA wax alcohol acyltransferase 2)
- CYP2D6
- DGAT1 (diacylglycerol O-acyltransferase 1)
- DGAT2 (diacylglycerol O-acyltransferase 2)
- DHRS3 (dehydrogenase/reductase 3)
- LIPE (lipase E, hormone sensitive type)
- LRAT (lecithin retinol acyltransferase)
- PLB1 (phospholipase B1)
- PNPLA2 (patatin like phospholipase domain containing 2)
- PNPLA4 (patatin like phospholipase domain containing 4)
- RDH10 (retinol dehydrogenase 10)
- RDH11 (retinol dehydrogenase 11)
- RDH12 (retinol dehydrogenase 12)
- RDH13 (retinol dehydrogenase 13)
- RDH14 (retinol dehydrogenase 14)
- RPE65 (retinoid isomerohydrolase RPE65)

Genes annotated directly: involved in, IBA; IEA (5):
- LOC100856515 (alcohol dehydrogenase 1-like)
- LOC100856533 (alcohol dehydrogenase E chain)
- RDH8 (retinol dehydrogenase 8)
- RETSAT (retinol saturase)
- SDR16C5 (short chain dehydrogenase/reductase family 16C member 5)

Identifier: GO:0042572
Synonyms: retinol metabolism; vitamin A1 alcohol metabolic process; vitamin A1 alcohol metabolism; vitamin A1 metabolic process; vitamin A1 metabolism
Parent terms: is a retinoid metabolic process; is a primary alcohol metabolic process; is a hormone metabolic process; is a olefinic compound metabolic process
